Organism: Homo sapiens
Source: Human Phenotype Ontology gene annotations

Genes with this phenotype in their diseases (1):
- PRG4 (proteoglycan 4): camptodactyly-arthropathy-coxa vara-pericarditis syndrome (OMIM:208250)

Phenotype: Constrictive pericarditis
Presence of a thickened, fibrotic pericardium that forms a non-compliant shell around the heart, and resulting from chronic inflammation of the pericardium.
Identifier: HP:0002563
Parent terms: is a Pericarditis
